Organism: Homo sapiens
Source: GenCC gene-disease validity submissions

Genes (3):
- ALOX12B (arachidonate 12-lipoxygenase, 12R type): supportive (autosomal recessive, Orphanet) PMID:19890349
- ALOXE3 (arachidonate epidermal lipoxygenase 3): supportive (autosomal recessive, Orphanet) PMID:19890349
- TGM1 (transglutaminase 1): supportive (autosomal recessive, Orphanet) PMID:12542526 PMID:19890349

Disease: self-healing collodion baby
Identifier: MONDO:0017267
